Set: positive regulation of p38MAPK cascade
Species: Homo sapiens
Database: Harmonizome dataset GO Biological Process Annotations 2025
Description: Any process that activates or increases the frequency, rate or extent of p38MAPK cascade. (Gene Ontology, GO_1900745)
Link: http://amigo.geneontology.org/amigo/term/GO:1900745
Set type: biological process
Association: gene-biological process associations from curated gene annotations
Measurement: association by literature curation

Genes (23):
ZC3H12A, SPHK1, SASH1, MAP3K4, MINK1, AGER, GADD45A, BMP4, PJA2, PRMT1, LEP, GDF6, DSC3, SPI1, GADD45B, RELL2, BMP2, GADD45G, STK39, MFHAS1, RELL1, HAND2, IL1B
